high-density lipoprotein particle clearance (GO:0034384)
Mus musculus, miEAA, GO Annotations indirect mature

microRNAs (7):
mmu-miR-124-3p, mmu-miR-1941-5p, mmu-miR-19b-3p, mmu-miR-223-3p, mmu-miR-301b-3p, mmu-miR-3090-3p, mmu-miR-345-3p
